Organism: Mus musculus
Source: miEAA, GO Annotations indirect mature

microRNAs (1):
- mmu-miR-340-5p

microRNA set: clathrin coat of endocytic vesicle (GO:0030128)
